Organism: Rattus norvegicus
Source: Alliance of Genome Resources disease annotations
Evidence codes: IEA electronic annotation

Associated genes (4):
- Atp13a5 (ATPase 13A5): implicated via orthology, IEA based on YPK9 (Sce)
- Atp13a3 (ATPase 13A3): implicated via orthology, IEA based on YPK9 (Sce)
- Atp13a2 (ATPase cation transporting 13A2): implicated via orthology, IEA based on YPK9 (Sce)
- Atp13a4 (ATPase 13A4): implicated via orthology, IEA based on YPK9 (Sce)

Disease: juvenile-onset Parkinson's disease
An early-onset Parkinson's disease that is characterized by onset of motor symptoms prior to 21 years of age.
Identifier: DOID:0060893
Synonyms: juvenile-onset Parkinson disease
Parent terms: is a early-onset Parkinson's disease
